# Sphingoid Metabolic Process (GO:0046519)

Organism: Homo sapiens
Source: Enrichr library GO Biological Process 2026
Set type: genes annotated to a Gene Ontology biological process
Resource: http://www.geneontology.org/

Genes (11):
SPHK1, PLPP3, SPTLC3, PLPP1, DEGS2, SGPP2, NAAA, ASAH2, SPHK2, PLPP2, SGPP1
